# resistance to chemicals: decreased (papuamide B)

Organism: Saccharomyces cerevisiae S288C
Source: Saccharomyces Genome Database phenotype annotations

Genes whose perturbation gives this phenotype (3):
- DRS2 (aminophospholipid-translocating P4-type ATPase DRS2): null, classical genetics PMID:31786280
- LEM3 (Lem3p): null, classical genetics, papuamide B binds specifically to cell surface phosphatidylethanolamine PMID:25359886
- NEO1 (aminophospholipid-translocating P4-type ATPase NEO1): reduction of function, classical genetics, ~30% of wildtype growth, partial loss of function in maintaining PS/PE asymmetry PMID:31786280; reduction of function, classical genetics, 20% of wildtype growth PMID:31786280

Parent terms: is a resistance to chemicals: decreased
